# ZBED5 (zinc finger BED-type containing 5)

Organism: Homo sapiens
Source: ChEA3 tissue library, circulatory
Content: genes co-expressed with the factor in samples of this tissue

Co-expressed genes (300):
NAALADL2, ETFBKMT, ZNF662, GCNT3, CFAP68, ZNF835, MACC1, ABHD18, ZNF268, BROX, RIC3, ZBTB8A, TMEM68, RP11-111M22.2, VDAC1P8, RP11-231P20.2, EIF4E, ZCCHC8, RP5-1198O20.5, CRPPA, CTD-2521M24.4, ZBTB8B, PAN3, PXYLP1, ACVR2B,
TRIM72, ALG14, ZNF284, MYO15A, PHACTR1, ZNF713, SRARP, PPM1K, CNR2, TRAPPC2, MOGAT3, CYP1A2, LRRC34, ABHD1, MEMO1, CADM1, MARVELD3, PLA2G4D, CEP43, ZNF396, AC000367.1, ZNG1E, RP11-484L7.1, ANKS4B, SPATA17,
CYP3A5, ZNF121, RP4-701O16.5, BACH2, MTPAP, RP11-34P1.1, CA5A, CAB39, DUSP19, CFAP251, PGBD4, SCYL3, CNNM2, BCL2L14, GEMIN6, CA6, CDKL1, C16orf54, GSTO2, AICDA, FAM76A, ANKS1B, ZNF677, SLC36A2, GIPR,
FAM186A, KCNG4, MASP2, RNF157, TMEM41B, CHST5, STYX, PCDHB1, GPM6B, IZUMO1, MLLT3, RFTN2, TMEM266, MEFV, VWA5B1, ZNF333, CCT6B, SLC25A45, RPL21P135, ST8SIA1, KLK11, RSKR, RIC8B, CCNB3P1, CCDC170,
LRRC74B, VAPA, RHBG, RP11-15G8.1, GPR35, GABRG3, NCOA1, EFCAB11, RAP2C, RPS6KA6, CACNA1A, ARID5B, FBXO48, CDC20B, ZNF462, PER2, RP11-382D8.5, TMEM144, CDHR4, LINC03042, RP11-358L22.2, SLC15A1, PHACTR3, STRN3, CCDC158,
SLITRK5, RP11-762H8.2, RAB12, NOVA1, CNDP1, THRB, ZC2HC1A, SYT14, BCL11A, GSDMA, DR1, PCDHA9, UQCRHL, SEPTIN14, POU2F3, CAMK2B, AP003068.18, CHDH, ZNF660, RASGRP4, CTC-479C5.12, RP11-339B9.1, EML6, FRRS1L, PAQR8,
ZNF674, PLAG1, DCLRE1C, RP5-994D16.11, KLRK1, FFAR2, PLD5, CRIPT, AC010287.1, KLHDC1, TTC22, ADD2, ZNF345, BCDIN3D, C12orf60, AMY2B, RP11-791G16.2, SENP7, AC110926.4, KLLN, KCNH6, DENND2C, C2orf69, RPSAP36, BTN3A2,
ZNF273, OLA1P2, PATJ, RO60, IGHVII-20-3, LYPD5, PTGES3L, AC002429.5, CMB9-22P13.1, ECT2L, TCEANC, BCORP1, CEPT1, LIN52, RP11-617J18.1, ADGRD2, IQCN, LRRC19, PPIL6, KCNJ14, TLR10, IBA57, LGI1, LLNLF-187D8.1, MTCO1P25,
CTB-159G17.3, MOBP, MTR, ZFAND4, B3GAT2, CPB1, DDX25, THAP5, KLHL34, HYKK, ILDR2, KB-1980E6.2, GPM6A, ANKRD45, CSNK1G3, ZNF280B, EIF5AP2, LILRA5, DDX52, PLEKHA3, GANC, MINAR2, RC3H1, C10orf67, AZU1,
MOSMO, TAT, RUFY2, GBP1P1, MARCHF6, CTSW, PNPLA1, MAS1, NPFFR1, UNGP1, C1orf167, PLA2G2D, DCAF4L1, ZNF99, ZNF568, MS4A10, HERPUD2, C2orf68, RIPPLY3, RP11-503N18.5, SLC35F1, ZNF286B, SLC3A1, FUT2BP, NEK5,
CDH7, SLC7A9, SDK2, ASB8, IL5RA, LILRA2, MTHFD2P1, XPNPEP3, RP11-58E21.1, ZNF208, RP11-10O17.1, NABP1, ZNF527, SLX4IP, ZNF540, ZNF385C, GPLD1, GAN, ZC3HAV1, MIXL1, ARIH1, CPEB1, PGBD5, AC019109.1, ZNF493,
FBXL17, CICP27, MIX23, NCAM1, RP13-93L13.2, IAPP, ANK3, STAC2, DCD, LDLRAD1, NPAS3, TPM4P1, ARHGEF26, KCNJ3, EIF3EP2, LCMT2, PRRG3, FGF23, SLC30A7, TOGARAM2, HOGA1, PCDHGB8P, MARCKSL1P2, CYP3A43, DLX6
